Disease: hereditary lymphedema I
Species: Homo sapiens
Database: Rat Genome Database disease ontology annotations
Description: A hereditary lymphedema characterized by autosomal dominant inheritance of chronic, generally painless, lower limb lymphedema with onset typically at birth or in early childhood.
Identifier: DOID:0070212
Synonyms: congenital primary lymphedema; hereditary lymphedema 1; hereditary lymphedema type I; LMPH1; Milroy's disease; Milroy disease
Parent terms: is a hereditary lymphedema
Evidence codes: IAGP association of genotype and phenotype

Genes annotated directly (2):
- FLT4 (fms related receptor tyrosine kinase 4): IAGP from ClinVar; IAGP from ClinVar PMID:10835628; IAGP from ClinVar PMID:12960217; 3 more
- EPHB4 (EPH receptor B4): IAGP from ClinVar PMID:25741868
